ZNF462 (zinc finger protein 462)
Homo sapiens, ChEA3, GTEx co-expression library

Content: the 300 genes whose expression follows the factor's most closely across GTEx samples

Co-expressed genes (300):
RMC1, RNF113A, PRELID1, EDEM2, PIK3AP1, RAB43, RAB27A, RILPL2, SUSD1, INSIG2, PDK3, GFI1, PRR13, TRPV2, CNPY3, FERMT3, CTBS, SPATA2L, RAB8A, RINL, ADGRE5, PSMB10, FUT4, IGFLR1, IFNAR2,
DOCK2, PTPN22, DOK1, MAN2B1, KIAA1217, NADK, PIK3R5, ARPC1B, ASAP3, SASH3, CD86, LYN, STK17A, P2RX4, GPR160, IL27RA, LAPTM5, RAC2, MFNG, STK17B, APBB1IP, PTPN6, CD53, VASP, ELF4,
BTK, MICB, NCKAP1L, SNX20, CLIP4, BAZ2B, ST8SIA4, GPR65, IKZF1, MAP4K2, GRB2, DENND1C, LASP1, BATF, TNFAIP8, COTL1, MICAL1, TXNDC12, TGFB1, STK4, GMIP, CYBA, IFI30, VAV1, FMNL1,
PIK3CD, RGS19, CORO1A, ISG20, SP110, IL2RG, CASP4, LAT2, CD37, TRAF3IP3, LY86, DENND3, LCP2, IL12RB1, PLEK, ZNF471, NRROS, PARVG, ARHGAP45, WIPF1, MYO1G, ACAP1, ARHGAP30, GRK6, SLC2A6,
ANKRD44, HSH2D, LINC00528, SLC41A2, XKR8, GLIPR1, CYBC1, TASL, TOR1A, EYA2, PAG1, TMEM131L, IRAK4, BBS2, CERKL, WAS, CYTIP, SAMSN1, CD1D, QPCTL, AKNA, TCIRG1, GPR132, GPSM3, RIPK2,
USP40, ADAM8, ALDH9A1, LIMD2, ARPC4, LGALS9, ERP44, RPS6KA1, POLD4, UNC93B1, TRIM45, SLAMF6, THEMIS2, CD52, IFNAR1, CYBB, STX11, CD300A, AHDC1, HCST, ARRB2, IL10RB, RUBCNL, TMEM106A, RASAL3,
GNGT2, TRIM21, TOR4A, STK10, BRD10, MIR3667HG, PSTPIP1, PSMB9, LINC00239, RIN3, GMFG, MAP3K4, NCF1, CD33, ARID3A, ATF6, LITAF, PLCG2, KLHL6, UBAP2, RHOH, CD302, IGDCC4, SCML4, TBC1D10C,
HECTD1, RNASET2, GIMAP2, ALOX5, A1BG-AS1, PSMB8-AS1, HSD17B11, TSPOAP1-AS1, TNFSF8, CTSS, NCF1C, MANBA, CAMSAP1, FCGR2B, GK, MYD88, ARHGAP9, ITGB2, BIN2, PFN1, PIK3CG, PTPRC, MOB3A, CAP1, ZSCAN16,
ITGAL, DOK2, RAB20, KYNU, USF1, IMPDH1, BID, PATL2, RAB32, RASGRP2, ITGB2-AS1, SIGLEC7, USP3, SH3KBP1, DOK3, VNN3P, PSMB8, TBXAS1, SIT1, LILRB4, GTF3C1, MPP1, PCED1B-AS1, CXorf38, SLC27A1,
MSRB1, TTC13, ANAPC7, LPIN2, CFL1, HLA-B, CEACAM21, GRAP, LINC00426, AOAH, CCR1, PTPRJ, KCNA3, IL17RA, SORL1, BCL2A1, VOPP1, FGD3, NAGA, TJP1, LCK, MTHFS, ARHGAP25, RNF166, TYROBP,
HCLS1, ZFPM1, SCRIB, CASP8, ARHGAP5, LSM6, CD300C, GPR171, PEX16, CARD9, TMEM86B, USB1, STK16, APOBR, IRAG2, NCF1B, C5AR2, LPXN, ICAM3, SLFN12L, ANP32A, HLA-L, CYTH4, CORO7, SP140,
CTSZ, SH3BGRL3, GRAP2, LILRB2, ABI3, DVL1, CARD11, GALK1, CD300LF, PDE6G, ARHGAP4, OSCAR, TLR6, CD84, TPK1, EFHD2, ZC3H12D, CHST11, BAX, ABRACL, GTF2IRD1, ZBP1, TMEM183A, ITGAM, ST6GALNAC4
